Organism: Homo sapiens
Source: DoRothEA, low-confidence levels D and E
Confidence scale: A (highest, curated) to E (lowest, predicted from motifs or co-expression)

Confidence E, positive mode of regulation (399):
TRIM51, PPP1R1B, PANX3, TEX101, SOX6, MEPE, LIX1, NKAIN4, ZFP64, CALCRL, CHRM5, GPATCH2, ERC2, GAS7, NR1I3, HECTD1, DPP6, NMRK1, AHCYL2, AIMP1, SLCO1A2, NAP1L2, RAET1E, OGDH, SLC25A26,
OPRM1, FBXL7, SEC23IP, EXOC5, RGS8, ROR2, IQSEC1, KRT2, UNC5D, EYA2, SLC22A1, DBF4B, C6orf58, GALNT11, CLCA1, DDX11, DICER1, CYB5A, LANCL2, PLXDC2, VRK3, KLHL20, PTPN12, PKHD1, BLTP1,
H4C16, RANBP9, TMEM126A, SLC35A1, IMP4, MGST1, MMS19, ENPP1, ASIC1, USP40, EIF3H, CFAP91, PPP6R3, LRRC4B, SLU7, LRRC23, BICDL2, MAEL, SLC46A3, FRMPD2, TYR, SPN, SPATA17, SLC18A1, CCR8,
HGS, TRPM3, KRT80, MUC15, GPR176, ELP1, MYOCD, DHRS7, CRISP2, APTX, H2BC5, SCN1A, TLK1, CLSTN3, TRA2A, ZNF652, ITGAD, PIK3C2A, ZMPSTE24, KRT71, VSIG8, SRI, FAM177B, SYT14, SLC25A19,
FRG2, JHY, TIPRL, MAPK10, MMP20, ZNF728, COG6, CDC50B, RIN2, GLRX5, RECK, RBM46, FRMPD3, IL19, PCP2, DAAM2, AMBRA1, TRIM42, CATIP, GPR137, SLC24A5, RHCG, SALL4, ZG16, ZNF559,
SMR3A, ESRRG, HIP1R, C9orf50, LRCH3, HAPLN2, CCDC80, OR7A17, FBXO9, NPAS4, FAM174C, DHRS9, HSPA9, OR2D3, MRPS33, TMED5, MITF, RDH13, APBB1IP, VARS2, GLB1L3, ABI3BP, PDE4C, ASB12, C1orf122,
CCT8, THSD7A, CYP3A43, TRIM64, SLC7A13, ABI1, BLID, OR10X1, DHX57, CALM1, DNAAF9, CNGB3, OR5M9, ZNF473, SCO1, VPS8, PHF19, PLAGL1, CFAP47, MYOM3, BLOC1S5, TRAPPC6B, STAG3, KRT35, CES1,
SNX2, PRTG, SYT10, PTBP2, SYCP2L, ASCC1, MAP1LC3A, ZNF705EP, APBA2, PRSS56, HCRT, STIL, GNG8, WDR35, OSBPL7, DUSP16, GRIP1, ZFHX3, LARP7, SND1, OVOL1, SORBS2, PIN4, MID1, HEG1,
OR11L1, GDF9, KCNT2, ATG4A, YME1L1, MEOX1, VEZT, TTLL2, ABCA9, MIDEAS, STARD13, CNGA3, CEP112, TAL1, USP11, TPM3, KIF26B, ZFP1, PRDM10, APIP, TACC2, RABGAP1L, TBR1, KBTBD11, PLEKHA5,
TOMM40, PCDHGC4, NTRK2, ACSF3, PRKN, NAV1, RWDD2A, ZNF384, SMR3B, KLHL14, KIAA0319, RCAN1, GPRC5C, PIAS4, CYFIP2, MON2, NRG3, KCNJ13, THYN1, GATAD2B, PRPS1, ACP2, ZNF705G, FOXP2, H2AC6,
GLYATL3, TBC1D4, OSTF1, NUDCD2, MED8, SYNRG, ALDH1A2, RGMB, BRINP3, CHD2, TRAF2, ARL16, DAND5, KCNA1, OR2W1, STK25, REG1B, WIPF2, ERVW-1, C18orf32, ZNF177, RNF149, CCPG1, HLCS, NEDD1,
CDSN, ELL2, ZRANB1, NDNF, KRTAP3-3, TCERG1, GASK1A, GREB1, PHTF1, PDCD7, C4orf17, PCLO, THTPA, ZGRF1, NAPG, LDAH, BRD3, DLD, ZNF853, TRIQK, ATP9B, MS4A14, ZSCAN26, ATP6AP1L, DEFB103B,
ANKUB1, MSH2, NXN, OR9Q2, ATF3, DOCK2, CCDC180, CCDC62, GSTCD, UPF1, PKM, POU2F1, TRIM64B, NFATC4, IMPG2, WDR37, GALNT16, TAS2R8, BZW1, GFM1, FOXRED2, CRNN, VDAC2, NCCRP1, RCOR1,
MYBPC1, UNC13B, DEXI, SIAH3, STK35, C11orf58, ESR1, TTLL12, GOLM1, PITPNB, CRACDL, GRAP2, GRAMD2B, KRTAP22-1, FRG2B, DPP8, CLCN5, NID2, MPPED2, ACAD8, CLLU1-AS1, OR8I2, SLC12A8, NOAZFP, TESK2,
BCLAF1, AGAP4, PITX1, OR2H1, SUPT16H, ZNF705A, NIT1, PRPS1L1, MAP4K4, HMMR, RNF13, TNK2, MAP1S, ANKRD36, OR4C46, RAB27A, TAOK1, PDZRN3, TIGD2, FYN, NDUFA9, CYBC1, WFDC10B, TTLL6, DCBLD2,
OAZ3, RBFOX2, SPATA6L, PTDSS1, MAP2, LRRC58, PTCD3, OR2J3, RXYLT1, TAF9, YIF1B, RNF31, PHIP, PEPD, DEDD, BTBD3, VMA22, UBE2D3, MED12L, RLN2, MAP3K8, SZT2, GDA, PRSS1

Transcription factor: MIXL1 (Mix paired-like homeobox)
